Organism: Mus musculus
Source: MSigDB 2026.2.Mm, GO biological process

Members (7):
Cysrt1, Ddb1, Fn1, Gpx1, Gpx2, Hspd1, Plg

Set: GOBP_BIOLOGICAL_PROCESS_INVOLVED_IN_INTERACTION_WITH_SYMBIONT
biological process involved in interaction with symbiont
Exact source: GO:0051702
